GATOR2 complex
Nakaseomyces glabratus CBS 138, Gene Ontology annotations

A multiprotein subcomplex of the GATOR complex that regulates TORC1 signaling by interacting with the Rag GTPase. In human, this complex consists of WDR24, WDR59, MIOS, SEH1L, and SEC13. In S. cerevisiae, this complex is referred to as SEACAT and contains the Sea2p, Sea3p, Sea4p, Seh1p, Sec13p proteins.

Identifier: GO:0061700
Synonyms: SEACAT complex
Parent terms: is a protein-containing complex; part of Seh1-associated complex
Aspect: cellular component
Evidence codes: IEA electronic annotation

Genes annotated directly: part of, IEA (5):
- CAGL0B02013g
- CAGL0E01485g
- CAGL0J08778g
- CAGL0J10340g
- CAGL0M09383g
